# erythromelalgia

Organism: Rattus norvegicus
Source: Rat Genome Database disease ontology annotations
Evidence codes: ISO sequence orthology

A neuropathy that is characterized by intense, burning pain of affected extremities, severe redness and increased skin temperature.

Genes annotated directly (2):
- Scn9a (sodium voltage-gated channel alpha subunit 9): ISO from OMIM; ISO PMID:14985375; ISO from ClinVar PMID:15302875; 2 more
- Nadk2 (NAD kinase 2, mitochondrial): ISO from ClinVar PMID:25741868

Identifier: DOID:9240
Synonyms: erythermalgia; erythromelalgias
Parent terms: is a peripheral vascular disease; is a neuropathy
